Human alphaherpesvirus 1 DNA packaging terminase subunit 1 (gene: UL15)
Homo sapiens, Enrichr library Virus-Host PPI P-HIPSTer 2020

Set type: human proteins that interact, or are predicted to interact, with a virus or viral protein
Resource: http://phipster.org/

Genes (16):
- STAT3 (signal transducer and activator of transcription 3)
- YWHAE (tyrosine 3-monooxygenase/tryptophan 5-monooxygenase activation protein epsilon)
- GRB2 (growth factor receptor bound protein 2)
- YWHAH (tyrosine 3-monooxygenase/tryptophan 5-monooxygenase activation protein eta)
- BRCA1 (BRCA1 DNA repair associated)
- YWHAG (tyrosine 3-monooxygenase/tryptophan 5-monooxygenase activation protein gamma)
- CTNNB1 (catenin beta 1)
- YWHAQ (tyrosine 3-monooxygenase/tryptophan 5-monooxygenase activation protein theta)
- YWHAB (tyrosine 3-monooxygenase/tryptophan 5-monooxygenase activation protein beta)
- VHL (von Hippel-Lindau tumor suppressor)
- SFN (stratifin)
- STAT1 (signal transducer and activator of transcription 1)
- PTK2 (protein tyrosine kinase 2)
- PTK2B (protein tyrosine kinase 2 beta)
- SRC (SRC proto-oncogene, non-receptor tyrosine kinase)
- YWHAZ (tyrosine 3-monooxygenase/tryptophan 5-monooxygenase activation protein zeta)
